cellular hyperosmotic response
Danio rerio, Gene Ontology annotations

Any process that results in a change in state or activity of a cell (in terms of movement, secretion, enzyme production, gene expression, etc.) as a result of detection of, or exposure to, a hyperosmotic environment, i.e. an environment with a higher concentration of solutes than the organism or cell.

Identifier: GO:0071474
Synonyms: cellular HOG response; cellular hypertonic response; cellular response to hypertonicity
Parent terms: is a hyperosmotic response; is a cellular response to osmotic stress
Aspect: biological process
Evidence codes: IBA biological aspect of ancestor; ISS sequence or structural similarity

Genes annotated directly (2):
- stk39 (serine threonine kinase 39): involved in, IBA
- ninj1 (ninjurin 1): involved in, ISS
